# L-alanine import across plasma membrane

Organism: Xenopus tropicalis
Source: Gene Ontology annotations
Aspect: biological process
Evidence codes: IBA biological aspect of ancestor

The directed import of L-alanine from the extracellular region across the plasma membrane and into the cytosol.

Genes annotated directly (1):
- slc3a2 (solute carrier family 3 (amino acid transporter heavy chain), member 2): involved in, IBA

Identifier: GO:1904273
Parent terms: is a amino acid import across plasma membrane; is a L-alanine transmembrane transport
